Organism: Homo sapiens
Source: Alliance of Genome Resources disease annotations
Evidence codes: IAGP association of genotype and phenotype

Associated genes (1):
- HLA-DRB1 (major histocompatibility complex, class II, DR beta 1): implicated, IAGP PMID:21565911

Disease: uveoparotid fever
A sarcoidosis that is characterized by unilateral facial nerve palsy, parotid gland enlargement, anterior uveitis, and low grade fever, and develops_from a type IV hypersensitivity reaction with noncaseating granulomatous infiltration of especially the parotid glands which compresses the facial nerve.
Identifier: DOID:13404
Synonyms: Heerfordt's syndrome; Heerfordt syndrome; uveoparotid fevers; uveoparotitis
Parent terms: is a sarcoidosis
